increased repeat element RNA level
Schizosaccharomyces pombe, PomBase single-locus phenotype annotations

A cell phenotype observed in the vegetative growth phase of the life cycle in which the amount of any RNA transcribed from repeat elements, such as LTRs, retrotransposons, or wtf elements, measured in a cell is higher than normal.

Identifier: FYPO:0003558
Synonyms: increased repeat element RNA level during vegetative growth; increased repeat element transcript level
Parent terms: is a increased RNA level during vegetative growth
Child terms with annotated genes: increased transposable element-derived small RNA level (11); increased LTR-derived RNA level (12); increased wtf-derived RNA level (3)

Genes whose perturbation gives this phenotype (1):
- red1 (protein Red1): red1delta (deletion, transcript expression level) PMID:21317872

Further genes annotated to more specific terms (17):
abo1 cay1 cbp1 hip1 hip3 hip4 lem2 mug165 nts1 pac1 pht1 rrp6 set1 slm9 sre1 tor1 xap5
